microRNA set: CD40 receptor binding
Species: Homo sapiens
Database: miEAA, miRPathDB GO Molecular function mature

microRNAs (1):
hsa-miR-34a-5p
